Organism: Mus musculus
Source: miEAA, GO Annotations indirect mature

microRNAs (1):
mmu-miR-124-3p

microRNA set: response to oleic acid (GO:0034201)
